Organism: Homo sapiens
Source: Enrichr library Rummagene signatures
Set type: gene sets mined from supplementary tables of open-access papers
Resource: https://rummagene.com/

Labelled up (1540):
HNRNPUL2, DPYSL4, CUX1, TPPP3, FRK, TMEM236, TAF15, INHA, RAB4B, MYO15B, ELAPOR1, CPM, PER1, WIPI1, ABCA2, PRRT2, PRODH, YY2, HACD4, IFIT1, MAST3, SHANK2, MX2, AK8, TIMP3,
FASN, PHF21A, B4GALT1, TMEM44, ZNF750, SNX8, TCF4, VILL, ABCC1, PPP1R3E, PNPLA7, HDAC10, ARHGEF6, SPN, KCNMB3, KCNAB2, HIVEP3, FCGBP, DYRK1B, IGFBP5, DAB2, MT-CO3, OSGIN1, LCAT, CNNM1,
SLC16A8, ABRAXAS1, AHDC1, OPHN1, KCNH6, CEACAM7, TMEM266, PCDHGB2, CALCOCO1, JUP, HSD17B2, SLC12A6, RGS2, COL6A1, TECPR1, FYCO1, PCLO, FRMD4A, PCDHA10, GYS1, ZC3H4, DDX60, SNAP25, LTB4R, WDR31,
GREB1, IL16, ABCC8, SACK1E, TRIM46, FBRSL1, SRPK3, PCDHGA2, GALNT5, CEACAM1, GPR37L1, RASA4B, SEMA3E, MT-ATP8, RASA4, GAB4, SARM1, PRAF2, NR4A2, SRGAP3, ACCS, TSSK4, FUT2BP, CD37, SOX9,
WIPF2, ARHGAP31, PLD1, LRRC37A3, ITIH4, MUC5AC, VTCN1, PLXNA3, FOXO4, CYP4F2, GSG1, NEK5, SNED1, PPP1R3G, ZC3H13, BCOR, MCOLN1, ATP6V1B1, ESRRG, PYROXD2, BRI3, TSPAN12, ALG1, SREBF2, PSG4,
PBX1, B3GNT8, HSD17B1, DENND1C, C3, ADAM8, PRSS8, FCGRT, DNASE1L2, DTX2, TCF7, ZNF467, APBB3, PROB1, SLC14A2, TXK, PDZK1, GNMT, GJA1, CA11, LRP4, TEP1, MAOA, MINK1, ZMYND10,
ENTREP3, CLK2, PCDHA11, EDEM1, CYP4F12, ZKSCAN1, CRELD1, OR2A4, RNF208, AJM1, CIART, FOXN3, RHBG, PRSS53, ADGRG2, SRGAP1, OXTR, TESPA1, ZIC4, NUTM2A, HMGCS2, KCND3, POU5F2, TRIM52, ABHD2,
AVIL, CCNL2, RBPMS, MYADM, MAOB, PCDHB9, SLC52A3, BHLHE40, GIGYF1, ZDHHC8, ACE, BAIAP3, ABCA7, LRRC37A2, ELMO1, GOLGB1, GPER1, GNAO1, RGS6, XKR9, TNRC18, DNAAF19, SNRNP200, C4B_2, MMAA,
TSPAN11, RTN2, SNX29, TMEM198, PABPC1, TMPPE, CABP4, OR8G5, KRT15, ZHX2, TESK1, ITIH6, TCHH, CAPS2, LTBP4, CES4A, ASTN2, ATP6V0A4, LINGO1, FRA10AC1, TEX101, AK4P3, IFITM2, WBP2, PROCA1,
RREB1, SYTL4, DGLUCY, R3HDM2, EFNA3, PABPC3, FAM187A, DRC3, TSPAN1, MMRN2, CYSLTR1, WHRN, SFI1, EPB41L4A, ATG2A, CDK5RAP3, STARD9, LMO2, P2RX7, FOSL2, CCDC39, ANKHD1-EIF4EBP3, SLC35E2A, ANO8, ANGPT2,
PCDHB12, CFAP69, LRRC37B, MST1L, MT-ND4, KDM3A, KDM7A, POU5F1B, PTPRCAP, EIF1, ZMAT1, CHERP, GPR173, WDFY4, ZDHHC11B, ATP2B4, ITIH2, PLA2G4B, TMEM45A, ADAMTS9, PLAAT3, PFKFB4, TPH2, MBD6, CYP3A5,
BDKRB2, UPF3B, GDF15, GGT7, RPS6KA2, GPNMB, STX16, MRNIP, MAB21L3, DUOX1, MYO6, ADAT3, CTSO, CARNS1, BBC3, RNF43, SLC6A4, CBFA2T2, SLC49A3, IGFL2, KAT6B, RBM47, HNF4G, LAT, ZC3H6,
GRIK2, ADHFE1, EDA, SH3PXD2A, PRICKLE4, THEM5, MYH11, PDE2A, HLA-DMA, EPPK1, ALG1L2, SERHL, CKB, ZNF217, RHCE, MIMS2, VEGFA, FSIP2, CREBRF, SLC16A4, EPX, MMP25, NAA60, PKHD1L1, USP20,
MYRF, PNISR, DLG4, MOSPD3, SPEG, ZCCHC24, SIK1, LPCAT4, KATNIP, PATE4, PROS1, WNT11, MIB2, CCDC30, LENG8, TTLL3, BICRAL, SMPD1, MAPK15, SUSD6, SYBU, DIP2A, GADD45G, FNBP4, RNF39,
CIRSR, PCDHA13, PCDHGA10, LPAR6, OR2A7, CREBBP, ANKRD23, NR3C2, CATSPERG, NUTM2G, SCRG1, CYP2W1, CPZ, NPAS1, SEMA4G, FIBCD1, CLDN15, SHFL, ZDHHC11, C2CD4D, EP400, HHAT, BCAM, ABCA9, CACNA2D2,
KLHL24, GLMP, RBFOX3, FAM110A, TTBK1, RAI2, SERHL2, RTL8A, SCAF4, TXNIP, SH3RF2, PCDHGA11, PARM1, KLF7, HIF3A, DMAP1, KCNAB3, MXD4, SLC25A45, ANKRD11, FOXP1, PLAT, MAP2K7, INSIG2, SH3BGRL2,
RFX1, COBL, AGXT, PLEKHG4, ZFAND3, RORA, GSTM2, HPX, OTUD5, PCMTD1, IGF2R, PDZD2, TBC1D17, LRP10, GBP1, SLC26A2, KIF26B, LRRC37A, PLPPR2, NUCB2, TCAF2C, KCNRG, POLM, MOB3A, FBLN1,
NPAS2, CCDC82, NR1D1, BBS1, OAF, CYP4F11, CACNA2D4, PLA2G6, TMEM80, ARHGAP24, RAB3A, AMOT, PPM1J, SLC43A1, DNAH7, APOL6, MT-ND1, P2RX2, IRF9, JAM2, GP2, BCORL1, UBALD1, DSCAM, WDR88,
ACACB, LRP2BP, DYNC2I1, PCDH12, ANXA13, GSDMD, SERPINF1, GOLM1, SELENOP, SNX2, TIPE3, TRIM50, NUTM2F, FHAD1, METTL27, SLC24A3, TRPM5, TNXB, CKMT1B, ZSCAN30, SLC2A12, BCL3, CD22, KLF4, SLIT1,
TRMT9B, PTPN22, RNF44, HSPB1, BPIFB1, SPATA25, ULBP1, CTDSP2, CES3, PPP1R13L, VPS13C, JAG1, PHYKPL, WNT9A, NR2E3, NIPAL3, AZGP1, NUPR1, ATIC, RRAGD, CFB, ACAD10, AMPD3, PDZK1P1, LMNTD2,
ENTPD2, TAFA2, TSHZ1, MAPRE3, NR4A3, PCDHGA6, CCDC120, GPT, UGT2B7, ARHGAP39, NBR1, SLC34A3, HPS1, LRRC56, CLU, ZC4H2, LCN12, ECE1, SECTM1, ZNF414, ISG20, SMAD9, CRIP1, GABARAPL3, NEK8,
IGIP, NKPD1, IL17RD, SETD1B, CMIP, CYP4B1, MMEL1, ZC3H3, SEMA6C, HSH2D, PTPN18, MLXIPL, FOXA1, PDCD4, RUNDC3B, MUC5B, AGBL2, FAM229A, SLC2A3, TBX6, THBS3, ZNF628, IGFL3, SPDEF, DGKA,
RAB11B, CFAP251, ATP8B1, SLC4A3, EMP3, TENM4, NPC1L1, STAT6, SEC31B, KAT2B, PIP5K1C, ANKRD34A, WDR19, ESPN, WDTC1, MUC16, SYTL1, MAST4, BAHCC1, ULBP2, SASH1, EPHB6, ZNF865, MAPK8IP3, MAP1LC3B,
ADCY1, CCDC183, ZBTB12, MEF2D, ADGRE5, FAM222B, RBM43, AMZ1, CAMK2B, SIDT2, PRKCD, MYT1, SRARP, BRSK2, PDZD7, AKR1B10, RAB30, UNC5C, PTPRF, HS3ST5, TAPBP, INO80C, LYPD3, CHRM1, FAM221A,
IGF2, WIPF1, CACNB2, PPFIA4, ALDH2, CROCC, EGFL8, KCNG4, PPP1R3C, RABL2A, COL10A1, ACSS1, SERINC2, LARGE1, TCF7L1, ICAM5, NFATC1, KSR2, CCDC180, ANP32B, SLC2A14, BLNK, DMTN, NUTM2E, SLC22A15,
SCX, CCDC159, ZSWIM8, SEMA3F, PSG6, ARMH1, IGF1R, BOD1L1, TACSTD2, POLR3GL, STPG3, KLK10, BNIP3L, TSHZ2, XAB2, MYD88, GLCCI1, ELF3, BRD3, RAP1A, CHD2, KLF3, DNAJC4, PTPN7, TACC2,
HPN, ZER1, MT-CO1, MAMDC4, MST1, KIAA1217, PCDHB15, MB, RNF103, PCOLCE, NYNRIN, RABL2B, ZNF703, CELF5, PLEKHG5, LRFN2, RAB26, CHST1, DPY19L2, LRP1, SMTNL2, KIFC2, VPS13B, SLC24A1, TTC21A,
TTC9, MT-CO2, IL11RA, GRB7, LBHD1, ASIC4, SPATA46, DLEC1, MAPT, UBR4, SWT1, PCDHB10, KMT2B, PIP5KL1, RSKR, PALM2AKAP2, ENG, MYH14, C4B, MROH1, VAMP5, SYCP3, PTPRH, FCGR1BP, PDE4C,
SHISA4, DNAH2, PSG8, PLXNB3, AKR7A3, CACNG8, NKAIN3, SYTL3, ATP10B, COL11A2, NTSR1, TLCD2, DSP, CDK11A, CELSR2, MEGF11, AGER, PTP4A1, RENBP, ST6GALNAC4, RAP1GAP, ST3GAL4, CCDC136, TH, GIPR,
SOX3, CDHR5, CYBRD1, ATRX, LMTK3, ZBTB7A, PCDHB5, RALGAPA2, ASTL, CAPN8, CMYA5, NRBP2, BMPR2, MAP3K12, OCEL1, MAP1A, SNX29P2, SVIL, IZUMO1, WNK4, SERPINF2, MICAL1, ADAMTSL3, CBFA2T3, RPL28,
SLC27A1, FBXL16, PPARGC1A, ACP5, LDHD, BHLHE41, TCAF2, MUC20, IRS2, UGT2B4, SLC16A13, SEZ6L2, SESN3, MX1, PCDHGA5, EPHA3, SP2, IGFBP4, FCGR2B, TRAF1, WDR93, CYB5R2, ZNF385C, AP3B2, BTBD18,
NICN1, CITED2, ERO1B, SLC9A3, CERS4, PI4KA, DNAAF11, SCN3B, HES1, SEPTIN5, CASKIN1, PKD1, MAP1LC3B2, CNOT12, RTL8C, NEB, GDPD1, PDPR, NOD2, SFXN3, DLX4, ITGA10, CEMIP, CSAD, CLTRN,
GSE1, EPOR, CBLB, PRRT1, MNMIP1, PSCA, POLR2J2, PDK4, DEPTOR, MAF, SERPINA1, TPM2, YJEFN3, DPY19L2P2, PGR, SCNN1G, RAB11FIP1, PSG7, AK4, DDO, CCDC200, PLCD1, MBTD1, LAMA4, SELENBP1,
FAM161B, MEGF8, FAIM2, OAS2, SPIRE2, KDM4B, KCNE4, DIRAS2, TNS2, EVL, ZFC3H1, ENO1, RGS22, PTK2B, CCDC125, PCDHGB5, TGFB3, IFITM3, NOS3, AKR1C3, S1PR3, MINDY1, ATP2A3, RAB13, PBXIP1,
CC2D1A, PAQR5, FHIT, FMO4, SAMD12, PTPRD, JMJD7-PLA2G4B, PECAM1, LPIN3, SLC7A8, KAZALD1, TAS1R3, ENTPD8, ATF6B, CELSR1, LRRC46, ERBB3, CTSK, VASH1, PIK3R2, TMEM145, PCNT, CCDC191, OSBPL7, SLC2A10,
PDK1, ABCC9, RORC, UPK3BL1, AKR1C1, LUC7L3, GLB1L3, NUTM2B, HEBP1, FAM234B, FMN1, EPHA6, MAFB, PLEKHA6, AHNAK, TBC1D8B, TPH1, TFEB, CCDC146, YPEL2, PALM3, AFF3, B3GALT5, PODNL1, ATP8A1,
TMEM212, APOBR, ANG, RAB24, AP2B1, FBXL8, FAM227A, SULT1B1, CDKN1C, RAB3D, TMEM94, UGT2B28, KLF8, CCR4, MNT, NOXA1, SRRM2, TRAPPC1, PPDPF, MT-ND4L, HHIPL2, MSRB1, SOCS2, DISC1, BAG1,
CTIF, CTSA, BCL2L11, NPDC1, POLR2J, CYP46A1, PDE6A, RFTN1, TOB1, KLK11, PODXL, CEACAM6, SOX5, NLRC3, CHD6, ABCD1, SH3BP5, ZDHHC15, RSPH1, FOXO6, BDH2, VIPR2, FCGR2A, CLDN3, CCDC154,
CCDC17, NUTM2D, CKMT1A, FOS, ZNF580, UGT2B10, UCP2, AGO4, MAPK13, TMEM63A, PHACTR4, KLRD1, STAC3, DNM1, DISP3, TCP11L2, CLN3, GRIA3, ANKRD35, COL1A1, ZFYVE1, FCRL3, ZNF169, SCAMP4, MT-ND2,
CMBL, CD44, ANO9, MFGE8, SERPINA5, CCDC89, FBXL20, MAML3, FAM178B, NUMA1, TMEM8B, TFR2, GJC1, PCDHGA1, SPRY1, GPR146, CPLX1, MTSS1, PCDHB11, LAMA3, MUC2, MYLK3, AMOTL1, RAVER1, SYVN1,
SPEF2, LRRK1, MXD1, DNAH1, RUNDC3A, PLEKHM1, PCDHGA4, AKR7L, ELF5, ALS2CL, WDFY2, KCNJ11, RIN3, CFAP184, FCGR1A, BNIPL, PPP1R15A, AMH, PILRB, STK33, TBC1D2, SP110, UBE2B, HS3ST3A1, NCMAP,
SLC35E2B, KPNA7, ANGPTL4, KLF9, PABPC1L, CFAP70, BTG2, MAPK3, MVP, SH2B1, FMO5, RAB37, ACKR2, BICDL2, N4BP2L1, DLL4, TNXA, DBP, WASF2, HDAC5, BICRA, CFAP54, AFF1, ECHDC2, ATP2A1,
TLE3, SYT15B, POU5F1, PCDH19, ZRSR2P1, PCSK1N, SYT15, CCNG2, CDK18, PYGM, NDRG1, GOLPH3L, EFEMP2, MARF1, TNNT2, DMGDH, KIAA1549, MT-ND6, POLR2J3, IGFL4, FAT2, HSF4, BRWD3, SMARCC2, PNPLA2,
SLC37A2, CNOT3, SLC40A1, PTMS, RSPH3, TRIM29, LRP2, PLIN4, TRIM66, DNAJC18, EBF4, SAT2, MYO16, CRTC1, ENO3, HCN3, ATP6V1C2, EIF5B, THSD4, KCP, ATP11A, PCDHGB8P, SLC12A7, MMP24, GAB2,
PLEKHA4, SLC25A23, TNFRSF25, ATOSB, MEGF6, SAMD14, MZB1, TRAK1, CA5A, FCRL5, FGF18, IDUA, LRRFIP1, JHY, SLC1A2, BAZ2A, SHC2, LCN15, FAM20A, CNKSR1, RASGRP3, GBP2, CENATAC, SLC15A3, SPATA6L,
TRANK1, IL6R, LTBP2, HYPK, GGA2, CAPN12, LXN, TMCC3, SCNN1B, SPOCD1, RSRP1, RHD, REEP4, MORN3, SEPTIN14, SDK1, TTYH1, LRTM2, RTL8B, MTURN, ALDOC, BCAS1, GBP3, SEC16A, ASB14,
STAG3, CEP250, CAPN5, SMARCAL1, ADGRE2, SCNN1A, ABTB1, CTF1, UBAP1L, SEC14L1, SZT2, SKI, FCHSD1, RTL5, PSG1, MPV17L, ATP8B3, CBX7, FCGR2C, SMPD3, TNFSF10, SLC23A1, FA2H, SMOC2, PLCL1,
CAMSAP3, EXOC3L1, KLF2, PCSK4, PLIN5, OBSCN, FRAT1, NIBAN1, RET, KNDC1, RFX3, LOX, C1QTNF6, SIM2, FOXN1, CBLN3, MARK4, ACVR1C, TESK2, NOS1AP, PIK3IP1, OASL, TMC2, SPATC1L, ACBD4,
PLCH2, MT-ND3, CXCR4, DPY19L2P1, SCART1, SORBS3, SMDT1, NFATC4, WFDC1, BMF, AKR1B15, ADGRB1, COL7A1, TBC1D10C, FBXO32, GDPD5, TMEM86A, TNFRSF19, MKNK2, RNASE10, FLNB, ZNF471, ZSWIM9, TMEM143, ZIC2,
GARIN1A, EFNB3, DUSP15, POLL, IFIT1B, KCNK3, TGFB1, CPEB3, ENO2, SNX33, KDM6B, VAT1, DOCK6, MED25, TRAPPC3L, DEPP1, CORO2A, LHX6, APOD, ATXN1, ZFP36, GABARAPL1, SSTR5, PCDHA4, PTAFR,
ZFHX3, GP1BB, NAALADL2, DLL1, CD109, ANTXR1, TRRAP, FOSB, STXBP1, SYNRG, PPP1R3F, WWTR1, KCNB1, UGT2B15, FUT2, PGGHG, CACNA1D, CD160, FAXDC2, FBXO15, TMC4, FAM117B, ANKHD1, ZFHX2, TPCN1,
RAI1, ACADSB, ZBTB20, FOXP2, DDIT4, MT2A, LRCH4, CLCN6, TMPRSS9, TSPYL2, MAP2K5, POU2F3, ADM, SEZ6, CRTC2, SIGLEC15, SLC38A7, COL6A2, RAB39A, DOC2A, PTPRN2, SPDYE4, GGACT, FUS, FRY,
RHBDL1, SLC67A1, STK31, MZF1, ZMIZ2, ADAMTSL4, ATOSA, CLASRP, TNFSF13, TP53INP1, SYNDIG1, LASP1, FTCD, NIPBL, DNHD1, PPM1N, ADCY4, BCL9, ITGA11, RGS11, JAK3, ASIC3, NXPH3, PCDHGB1, NNAT,
DENND2A, ANO7, NAV2, DAPK1, VLDLR, PLEKHN1, CEP126, PARP10, COL5A3, FBN1, SPTLC3, PAK4, HMOX1, ADAMTS13, FAM228B, IFT140, RHOV, AQP3, CLYBL, PSG3, NCKAP5L, NSRP1, DIPK1B, CEACAM5, PALMD,
SPTBN4, FER1L6, OAS1, PAQR6, WDR81, ARSA, DPYD, CPNE4, ZNF516, STAT2, CHRNG, ATP6V0C, NR4A1, DLGAP4, DCLK1, POFUT4, ANKZF1, TMEM91, MIA3, YPEL1, ARHGAP33, BSN, VWA7, CSNK1D, NAV1,
PLXNA4, GSN, MIDN, NTRK3, YPEL3, RADIL, CRAT, SOX13, EPB41L1, SPAG4, CELF3, SLC10A1, PFKFB3, CTBS, CREB3L1, NEIL1, LY6H, DNAAF1, DLG5, SLC4A5, ATP7A, PINLYP, PPARA, AIFM3, IL17RC,
NECTIN4, CTSF, MT-CYB, WHAMM, EGR1, SEC14L2, PITPNM2, DRAXIN, LBX2, ST8SIA1, GRN, TMEM120B, UPK2, BICD1, NATD1, PON3, ELFN1, MT-ND5, PCED1B, OPLAH, MT1X, ANKRD37, TRIM56, KREMEN1, GDF7,
SPACA6, MYO15A, IQCN, NEURL1, TMEM210, CFAP107, LTB4R2, GATA3, ATG9B, PSG9, FBXO44, VAMP1, AKR7A2, NHSL2, B3GNT6, EML6, ZNF296, CRACR2B, NOP53, MYH7B, SF3A2, LIX1L, CACNB4, ASIC1, LRFN3,
RANBP2, ORAI3, MARCHF8, CASZ1, CPT1B, SCARF2, C4A, NCOR2, ZSWIM6, CHN2, AKR1C4, PIM1, ADGRD1, MT-ATP6, CATSPER2, MAGI1, AKR1C2, SEC14L5, ATP9B, CABIN1, BOC, ARID4A, CAMTA2, TENT5C, SRCIN1,
LIPE, ULBP3, CAPN9, TP53INP2, KCNT1, CDON, SEMA4B, ASPA, TAF1C, HECTD4, BBS9, RNF152, ZRSR2, SLC28A2, AMT, SLC5A5, EPG5, ABCB4, SRMS, ACAP1, UGT2B17, PCBP1, TEX14, RNASE4, TPO,
UGT2B11, SLC6A17, FNDC11, TP53I11, STEAP2, TMC8, BNIP3, SPINK5, OLFML2A, CGNL1, CCDC92, UBE2H, PLEC, FGFR4, TYMP, LAMA5, SYNGAP1, IGSF5, HK2, ASPHD1, ITPKB, ULK1, SLC6A9, IGSF1, CDK11B,
CA5B, TTC34, TIMP2, RNF183, PPP1R3B, ZNF358, PNRC1, PCDHGB6, SDR39U1, DNAH6, MST1R, TGFBR3, PHACTR3, TPP1, CLMN

Gene list: PMC7359337-41598 2020 68141 MOESM5 ESM.xlsx-up-Supplementary Table S4
Study: PMC7359337
